Organism: Homo sapiens
Source: Enrichr library Cancer Cell Line Encyclopedia
Set type: genes highly expressed in a cancer cell line relative to other lines
Resource: https://portals.broadinstitute.org/ccle/home

Genes (115):
- CHDH (choline dehydrogenase)
- NOX1 (NADPH oxidase 1)
- LOC440131
- LOC731223
- GABRR3 (gamma-aminobutyric acid type A receptor subunit rho3)
- DEGS2 (delta 4-desaturase, sphingolipid 2)
- SEMG1 (semenogelin 1)
- XK (X-linked Kx blood group antigen, Kell and VPS13A binding protein)
- TRABD2A (TraB domain containing 2A)
- CES2 (carboxylesterase 2)
- C2orf72 (chromosome 2 open reading frame 72)
- F5 (coagulation factor V)
- SPINK5 (serine peptidase inhibitor Kazal type 5)
- LOC255411
- UNC5CL (unc-5 family C-terminal like)
- SULT1C2 (sulfotransferase family 1C member 2)
- H2AC15 (H2A clustered histone 15)
- ACVR1B (activin A receptor type 1B)
- LMNTD2 (lamin tail domain containing 2)
- H4C13 (H4 clustered histone 13)
- ST20-AS1 (ST20 antisense RNA 1)
- PRSS1 (serine protease 1)
- SLC6A20 (solute carrier family 6 member 20)
- PRDM10-DT (PRDM10 divergent transcript)
- PRSS3P2 (PRSS3 pseudogene 2)
- GP2 (glycoprotein 2)
- WNT3 (Wnt family member 3)
- VILL (villin like)
- PPP1R1B (protein phosphatase 1 regulatory inhibitor subunit 1B)
- GNAT1 (G protein subunit alpha transducin 1)
- LOC730091
- OSBPL7 (oxysterol binding protein like 7)
- ENTPD5 (ectonucleoside triphosphate diphosphohydrolase 5)
- HSD17B2 (hydroxysteroid 17-beta dehydrogenase 2)
- LOC93432
- FGF23 (fibroblast growth factor 23)
- SOWAHA (sosondowah ankyrin repeat domain family member A)
- NHERF4 (NHERF family PDZ scaffold protein 4)
- ERN2 (endoplasmic reticulum to nucleus signaling 2)
- LOC100132234
- AGR3 (anterior gradient 3, protein disulphide isomerase family member)
- LOC100270679
- LIPF (lipase F, gastric type)
- FFAR4 (free fatty acid receptor 4)
- A4GNT (alpha-1,4-N-acetylglucosaminyltransferase)
- POU2AF3 (POU class 2 homeobox associating factor 3)
- POF1B (POF1B actin binding protein)
- VSIG1 (V-set and immunoglobulin domain containing 1)
- ANXA13 (annexin A13)
- TFF2 (trefoil factor 2)
- CYP2B6 (cytochrome P450 family 2 subfamily B member 6)
- LOC152024
- TMEM176B (transmembrane protein 176B)
- CATSPERB (catsper channel auxiliary subunit beta)
- LOC100289255
- IHH (Indian hedgehog signaling molecule)
- ITPK1-AS1 (ITPK1 antisense RNA 1)
- SLC9A2 (solute carrier family 9 member A2)
- CDH17 (cadherin 17)
- CLRN3 (clarin 3)
- ODAM (odontogenic, ameloblast associated)
- CABP2 (calcium binding protein 2)
- BCL2L14 (BCL2 like 14)
- LINC00687 (long independently transcribed non-coding RNA 687)
- SGK2 (serum/glucocorticoid regulated kinase 2)
- LYZ (lysozyme)
- LOC100507563
- ISX (intestine specific homeobox)
- LOC100506659
- TM4SF4 (transmembrane 4 L six family member 4)
- SPINK4 (serine peptidase inhibitor Kazal type 4)
- GSTA1 (glutathione S-transferase alpha 1)
- ADH1C (alcohol dehydrogenase 1C (class I), gamma polypeptide)
- LOC100506380
- TM4SF20 (transmembrane 4 L six family member 20)
- LRRC56 (leucine rich repeat containing 56)
- ERLN (endoregulin)
- PGLYRP1 (peptidoglycan recognition protein 1)
- DZIP1L (DAZ interacting zinc finger protein 1 like)
- BTNL8 (butyrophilin like 8)
- LOC146336
- CTSE (cathepsin E)
- REG4 (regenerating family member 4)
- SIAE (sialic acid acetylesterase)
- COLCA1 (colorectal cancer associated 1)
- PRLH (prolactin releasing hormone)
- RMC1 (regulator of MON1-CCZ1)
- PLA2G10 (phospholipase A2 group X)
- LOC100128893
- LGALS2 (galectin 2)
- OR51I2 (olfactory receptor family 51 subfamily I member 2)
- CLDN18 (claudin 18)
- TFF1 (trefoil factor 1)
- PRKCG (protein kinase C gamma)
- FLJ35946
- GLB1 (galactosidase beta 1)
- LGR5 (leucine rich repeat containing G protein-coupled receptor 5)
- LOC100506497
- CLDN2 (claudin 2)
- SEPTIN12
- MYO1A (myosin IA)
- HOTTIP (HOXA distal transcript antisense RNA)
- NT5C1A (5'-nucleotidase, cytosolic IA)
- LOC100505989
- COL27A1 (collagen type XXVII alpha 1 chain)
- HMGCS2 (3-hydroxy-3-methylglutaryl-CoA synthase 2)
- LOC100133311
- ANXA10 (annexin A10)
- SEMA4G (semaphorin 4G)
- KCNQ1 (potassium voltage-gated channel subfamily Q member 1)
- TM4SF5 (transmembrane 4 L six family member 5)
- RIOK3 (RIO kinase 3)
- LGALS4 (galectin 4)
- VSIG2 (V-set and immunoglobulin domain containing 2)
- AMN (amnion associated transmembrane protein)

Gene list: PATU8988S PANCREAS
